Disease: COL1A2-related Ehlers-Danlos syndrome
Species: Homo sapiens
Database: GenCC gene-disease validity submissions
Identifier: MONDO:0100606

Genes (1):
- COL1A2 (collagen type I alpha 2 chain): definitive (autosomal dominant, ClinGen) PMID:1556139 PMID:1577745
